Set: response to unfolded protein (GO:0006986)
Species: Saccharomyces cerevisiae
Database: YeastEnrichr library GO Biological Process 2018
Set type: genes annotated to a Gene Ontology biological process

Genes (19):
ECM10, REG1, SSZ1, ZIM17, SSA3, GLC7, SSQ1, SSA1, SSB1, ORM1, SSA2, SCJ1, SNF1, SSA4, LHS1, ORM2, SSB2, KAR2, SSC1
